# embryonic large intestine

Organism: Drosophila melanogaster
Source: FlyBase phenotype annotations (phenotypic class, or the anatomical structure affected)

Middle and long domain of the embryonic hindgut, posterior to the small intestine.

Genes whose perturbation gives this phenotype (7):
- dpp (decapentaplegic): dpp<hr92> PMID:11231061; dpp<H46> PMID:11231061
- otp (orthopedia): otp<1024> (absent) PMID:33213520
- tnc (tenectin): tnc<13c> PMID:22876194
- lin (lines): lin<unspecified> PMID:12117814
- drm (drumstick): drm<1> PMID:11784087; drm<unspecified> PMID:12117814
- hh (hedgehog): hh<21> PMID:11231061
- bowl (brother of odd with entrails limited): bowl<1> PMID:11784087

Identifier: FBbt:00005632
Parent terms: is a posterior ectoderm derivative; is a multicellular structure; part of embryonic hindgut
